Organism: Drosophila melanogaster
Source: GTRD 18.06
Method: at least one ChIP-seq meta-cluster of the factor in the promoter, -1000 to +100 bp from the transcription start site

Bound genes (2784):
TfIIS, Scsalpha1, Nmda1, Su(P), CG6843, CG33941, RhoGEF2, CG43102, enc, Polr2K, Df31, Rrp1, Paip2, mRpL4, Rab40, sds22, slo, htk, CG8635, Suv3, CenG1A, Rrp42, Ccdc114, CG10804, l(1)G0320,
lncRNA:CR44986, osi, asp, Klp67A, Nnf1a, Rs1, CG1532, AnxB11, eIF4G1, dup, snoRNA:Psi18S-1086, CG12129, Rab26, asRNA:CR44843, Bug22, CG3335, Nep1, pira, lncRNA:CR44294, snoRNA:Or-CD11a, Tom20, CG1636, CG32318, Rtnl1, Rcd2,
Rpt5, Pink1, Nup93-2, La, Spt7, Sugb, Alg3, SppL, dj-1beta, nuf, RpS23, RpS29, Hyls1, CG13392, Arl4, Tango2, Acn, CG15160, Tbce, Nse1, clu, Rbp1-like, CG11790, lncRNA:CR44517, CG14657,
Nup153, Cat, Tudor-SN, dlg1, Rack1, Trmt112, Smyd5, PICK1, RpL18, WASp, Dbct, snoRNA:Psi28S-2444, Panx, ghi, mbf1, RNaseX25, Taf3, RpLP0, eIF1, GlnRS, CG13096, CG4702, Ir76a, Stt3B, Cog1,
Sgt1, FANCI, Non3, slmb, ssh, mRpL33, AlkB, Uxt, CG7488, CG2147, dock, vsg, CG43062, RpL26, sofe, CG15601, CG33155, CG7065, gbb, CkIalpha, dsd, Fit2, CG1024, sesB, Ubc4,
Cul4, CG10418, CG9215, CG8379, CG8460, eIF3f1, bmm, Pxt, tok, CSN6, CG7840, Usp20-33, CG16711, DIP1, asRNA:CR45891, Girdin, ras, CG18259, CG1951, GATAd, alpha-Man-Ia, CG1603, trc, CG17068, kkv,
PGAP1, CG9175, ana1, Lsm12a, Ciz1, dao, Art1, CG33914, Pat1, Phm, Dlic, snoRNA:Irbp-a, Hs6st, CG3065, asRNA:CR45612, Met, Rel, Ant2, lncRNA:CR44536, CG8046, alph, IleRS, CDase, pre-mod(mdg4)-H, Sf3b3,
eIF4G2, Polr1D, fy, tth, CG2246, CG15643, CG4751, cana, Pop2, mxt, Bub3, IBIN, CG6621, Dh44, Vha13, Hph, stl, bai, XRCC1, Ube3a, CG17734, Dredd, CG12194, dwg, NdufA3,
Dap160, Cse1, CG12909, Rev1, lncRNA:CR42794, MEP-1, CG45086, FBgn0028336, mir-308, S, CG18659, CG10055, CG11504, mt:ND4, Yod1, smid, Bub1, Art8, CG13671, Uhg8, CG7966, CG13609, CG14223, Nubp1, CG7430,
CG14646, CG8531, CG15213, snoRNA:Me28S-A774a, shg, Cap-D2, Apt1, Myo95E, corolla, lncRNA:CR44209, CNBP, CCT5, lncRNA:CR43241, Nedd8, PheRS-m, CG8420, B52, lncRNA:CR46204, Nca, Acat1, asRNA:CR42254, qtc, CG14818, CG31789, CG13603,
CG15107, CG2202, Pp1alpha-96A, ND-49, CG32280, CG7182, Fen1, snoRNA:Psi18S-996, Uhg2, pre-mod(mdg4)-K, CG10809, CG15484, Atg16, COX8, Tomosyn, CG7791, Pus10, CG8929, CCT8, M6, lute, AGO1, Ythdf, Sur-8, Pi3K92E,
Sptz, TAF1C-like, E2f1, Orai, CG1172, mRpS18B, ERp44, fz3, CG31344, nwk, r, lncRNA:CR45187, asRNA:CR45806, yellow-f2, CG14292, CG10973, stx, TM9SF3, wgn, Syx17, AspRS, Crk, Charon, CG8526, SC35,
CCT2, CG17230, asRNA:CR44368, Cnot4, asrij, RpLP0-like, CG10866, lncRNA:CR43496, Br140, bsf, Sf3b1, MESR6, Rpn5, rb, wde, gwl, GMF, Edem1, CCT7, ArfGAP1, CG14995, mei-218, Pcyt1, Saf-B, CG31360,
Egm, Hus1-like, Pcif1, qless, mge, mRpS24, CG11357, Bem46, CG5290, Hr83, Oga, wrm2, CG15747, CG12991, uno, Pak, NTPase, CG17562, Polr3F, FBgn0037744, Cyt-b5, Chc, Pdp, pkaap, CaBP1,
SerRS, l(3)76BDm, snoRNA:Psi28S-2648, Hmu, gb, CG8176, CG18324, Torsin, Upf1, Gdi, ubl, CG14450, Ogdh, CG16890, CG4880, RhoGAP15B, muskelin, Nprl3, ADD1, CRIF, CG6695, CG14102, Vps13D, Nt5c, Gmap,
mRpL54, Vps8, CG11342, Cog3, CG31141, CG7920, CG3558, CG10222, tRNA:Gly-TCC-1-2, ScsbetaA, CG6805, CG15536, bel, YL-1, CG11122, CG14696, ey, Rlb1, tej, SmB, mth, tef, Crtc, Cchl, CG14764,
CG3862, Su(z)12, lncRNA:CR45339, Ptpa, Map60, Ubc2, RpL40, CG13390, CG1407, Pask, squ, osa, ATPsynCF6, Not3, CG15535, ATPsynF, Nph, betaTub56D, Ada2a, CG8097, CG5569, CG45092, Rbbp5, CG1965, CG17202,
CG5916, CG11403, magu, Nrg, Arpc2, CG10283, CG13933, eRF1, CG3281, Bka, CG5114, rno, CG2931, CG15084, Prp4k, Rpe, CG8089, Ric, CG15073, Mcm5, l(3)L1231, Pvr, Dcp-1, CG12811, cathD,
ATP6AP2, BORCS6, tRNA:Ala-TGC-1-1, lncRNA:CR44417, Septin5, CG31908, FBgn0036660, lncRNA:CR43685, Nup188, Mdh1, ftz-f1, dlp, tRNA:Trp-CCA-2-6, RpL11, Caf1-180, insv, CG18549, conv, CG3777, Nmt, Rab21, Pym, Pex2, spn-E, Lnk,
Sou, BEAF-32, CG31125, RagC-D, Pax, Taf10b, Slbp, CG12375, CG4452, Sec20, CG10465, Ubc10, tHMG1, CG33672, Mfe2, Nipsnap, CG8668, Dark, SMC5, CG9114, Prp39, velo, Gorab, dbr, PGS1,
CG13667, Lap1, Idh3b, CG10353, CG12010, Scgalpha, vtd, CycB, CG4887, CG4119, wac, CG31776, CG2124, XNP, CG9281, CG1074, Hcs, BOD1, CG7564, CG4622, Nadsyn, CG11149, CG32832, CG42512, ATPsyndelta,
imd, CG10802, hyd, CG11168, GC1, CG4390, Dhod, Wdr92, wol, mRpS9, GlcAT-S, pre-mod(mdg4)-P, CG9578, mRpL39, Rpt3, VhaSFD, PI31, CG32767, kin17, RpS14a, Kr-h2, ND-15, CG14715, Lamp1, DNAlig1,
Gp150, Det, CG6324, CG32112, lncRNA:CR44994, U4-U6-60K, Usp30, CG8778, inc, vimar, snoRNA:Psi28S-3308, CG9945, mEFTu1, CG2116, Nrx-IV, CG3902, koi, CG34228, CG4820, CG17294, modSP, Ppox, Trf4-1, Mad1, Nse4,
CG11035, Uvrag, Rga, BCL7-like, Hsp110, Atat, MED30, lncRNA:CR45340, Hrb87F, Dlip2, sick, Spn88Ea, Alg11, ohgt, HIP, rtv, Cdc50, CG8195, lncRNA:CR45444, eIF2alpha, Rbf2, Doa, larp, FBgn0267912, Ype,
GAA1, CG10038, mir-4911, mahe, Icmt, CG5273, CG13742, rec, CG11597, CG12608, CG32344, CG33969, lncRNA:Hsromega, PlexB, Top1, snoRNA:291, CSN5, Zaf1, Pgls, TP53INP, Dp1, RpL13A, Ufl1, CG34039, rux,
RpLP2, sav, Alp12, Galphaq, rdgA, Psf1, CG14441, CG2852, RpL36A, RanBPM, CG31460, CG17207, okr, CG31109, asun, CG7139, CCHa1-R, Uhg1, CG6144, Usp1, Creld, Vps45, CG5199, Arpc1, hng1,
FBgn0036998, asRNA:CR44390, Atg12, Npc2a, CG32267, CG9641, PCID2, CG5355, CG18048, CG14971, Dip-C, Rpt3R, Tfb5, Dci, Trm7-32, Sumo, toc, Hem, RalGPS, CG10139, CG8839, HemK2, Brf, Syt12, Asap,
Scamp, Taf10, coil, CG8924, mRpS23, CG9801, Nab2, achi, CG46312, Cht8, tsu, CG31381, nclb, Regnase-1, CG8003, mRpL49, msb1l, Eph, RecQ5, PlexA, Mccc2, Piezo, Ubc6, CG7166, CG3679,
Enoph, RtcB, Ice1, CG15111, viaf, ken, mor, Sod1, CG15027, CheB93a, Vml, Dlc90F, lmgA, Sirt7, D1, pasi2, CG5808, Sar1, ari-1, CG11396, CG7071, crn, sced, Snap24, Asph,
MrgBP, CG6340, CycA, CG6083, Set, Meltrin, CG18731, CG33111, Rab27, Hsp68, Mov10, Meics, CG14711, Rpn2, 14-3-3epsilon, bwa, HnRNP-K, ReepB, Fur1, ari-2, Dpm2, Liprin-beta, Akt, CG15141, RIOK2,
TfIIB, PolZ2, Irp-1A, CG32486, Vps15, Atpalpha, Sf3b2, Prosbeta1, Chpf, Unc-115a, CG46280, CG7650, Sod2, lncRNA:CR43686, cact, Kap-alpha3, GluProRS, mei-P26, conu, RasGAP1, Bulli, OstDelta, CG11885, Amph, Ibf2,
Alh, Sf3a2, CG3817, CG7369, VhaM9.7-a, CG4440, RpL37-1, Trpgamma, spt4, MCTS1, CG9922, CG2061, Prat, Zdhhc8, MICU3, Rbcn-3A, Tusp, l(3)04053, snoRNA:Me18S-A469, FBgn0053199, Sps1, SmD3, Rnf11, hfw, CG11755,
BHD, Eaf6, Zn72D, CG10333, CG3626, skd, CG34164, CG10638, arx, MED19, Trmt61, eff, ecd, asRNA:CR45895, CG30156, Abi, Rab11, Ino80, Pabp2, PMCA, rg, mdlc, Kdm4B, beta'COP, Nop60B,
cpa, CG10147, CG3165, KLHL18, EMC7, RpS10b, Hel89B, lin-52, RpS28b, CG9577, Ifrd1, CG9485, Drice, Ssadh, goe, Mps1, CG34150, Mbs, CG7006, chico, JhI-21, CG7741, CG30373, Rok, Hmr,
eIF3a, Dpm3, Fak, MAN1, Rho1, CG5339, CG9992, CG42361, Megf8, Son, CG9784, CG6420, FBgn0021818, Tsp96F, Lrr47, Bap170, CycT, usp, Gdap2, JMJD6, Ptp4E, Sec6, CycH, SERCA, kcc,
sncRNA:641, flr, CG6729, MFS16, Tbp, Fatp1, Pex10, twy, asRNA:CR44962, CG43229, Hen1, Cep135, Ir31a, CG3198, pre-mod(mdg4)-Z, cm, CG10413, CG2938, CG13097, Taf13, wapl, Zyx, Xbp1, Tnpo-SR, und,
CG13896, Coa8, IFT57, Ank, Tpc1, sp3, Fis1, TBC1D23, CG8399, DCP1, SCCRO3, Ctu2, jvl, lqf, lncRNA:CR45472, mof, CG13748, FBgn0010812, Tim8, mi, xit, elm, Mo25, Map205, Asx,
cmet, CG11360, CG4612, CG14414, vls, FBgn0026370, SNF4Agamma, CG8152, tRNA:Met-CAT-1-1, rut, RfC3, eIF4E1, RpL19, LIMK1, CG9154, CG31678, sws, CG3740, CG11123, Ufm1, loco, Taf11, Cont, dgrn, PIG-U,
CG17648, Ubr1, parvin, phtf, Sans, HP4, Atg5, bic, CG14882, Srp14, Sin3A, lncRNA:CR45670, HDAC6, HIPP1, CG17233, Polr2C, CG2182, Sys1, LSm-4, Sap30, CalpA, Pif1B, Gclm, Josd, CG32708,
Parp1, Pex11c, Ahcy, CG30109, CG34132, Clp, Dpm1, bdwf, tant, CG2765, Dhps, twf, Gug, Pi3K68D, Vps13, P58IPK, Stim, Pop4, Stip1, Smn, lncRNA:CR44127, Jra, Not10, Usp12-46, chm,
brat, Ing3, Neb-cGP, CG34229, Arl5, Cog4, unc-104, POSH, CG12948, hts, lncRNA:CR45181, Ssu72, Galphas, Prp5, Oatp30B, GstZ1, CG2004, mxc, Mvk, CG2875, COX7C, Sec5, CG12081, CG12112, CG15465,
nonC, Odj, MFS15, Coa7, Npl4, Mgtor, kz, CG15771, CG11398, MBD-R2, Tctp, bigmax, grau, Socs44A, snoRNA:Me28S-U3344a, rempA, Prosbeta2, Pino, CG1789, Tfb1, CG13692, RpS15Aa, sncRNA:649, HIP-R, CG9705,
Las, Grp170, asRNA:CR44375, Atg3, Sec61alpha, CG2614, FucT6, CG30389, CG5946, CG4210, dor, Rab6, CG34313, Src42A, asRNA:CR44031, Zcchc7, Serinc, Kdm3, moi, CG3163, Hsp60A, CG8312, krz, Psa, apolpp,
RpL29, SCCRO, Madm, CG2126, r2d2, Mpc1, Cog2, Tpr2, Nxf3, ppl, CG13014, CG14683, Mms19, alpha-Man-Ib, CG8944, beta-Man, CG9386, ND-B12, Apc2, tay, Pnn, Tbc1d22, RpS14b, CG32573, CG34348,
ZAP3, RanBP3, CG18596, CG33792, Use1, CG11089, Rbp1, cype, CG9393, mRpS18C, CG4970, CG11560, snoRNA:Psi18S-1275, thr, e(y)2b, mh, phr, Mvb12, pre-mod(mdg4)-B, CG34290, Chd1, Fas1, Tgi, gcl, Arp2,
CG4598, CG14829, CG32115, Klp31E, Vps16A, mir-995, CG12659, Lis-1, asRNA:CR44866, Desat1, Sap-r, CG9426, CG2186, Rab10, CG18190, mib2, l(3)psg2, CG32066, Xpd, CG11076, AstA-R1, l(3)73Ah, INPP5E, Pcl, CG7130,
CG8191, EndoGI, Mtmr6, FBgn0028974, fln, Eato, Cortactin, CG9302, TBC1d7, Spt3, CG5116, Ehbp1, ast, CG4080, Isha, kis, Npc1a, vig2, snoRNA:Me18S-G1620, TM9SF4, GCS2beta, PolI, nero, CG14667, Vha68-1,
Ccdc58, Nadk1b, mbc, Mic26-27, CG5478, CG8149, CG31516, CG5498, pre-mod(mdg4)-J, RhoGAP1A, RpL10Ab, CG2617, Pal1, Acbp1, mkg-p, THG, Pex5, Sting, CG14074, CG12182, HUWE1, msl-1, CG12096, mTor, CG31457,
CG13601, scny, S6KL, eIF2A, MetRS, CG8478, CR45315, Usp5, Khc-73, foi, subdued, kug, CG31021, CG10405, CG3638, Cdep, Smug, NiPp1, CG31717, Su(var)2-HP2, CG17712, a10, CG12128, ScpX, SelT,
MYPT-75D, rngo, PRL-1, exd, Stat92E, G9a, Mcm7, CG31955, Klp64D, chic, Etfb, CG12379, l(2)k01209, Uch, PGAP2, CG31441, CG2921, CG17834, Su(var)205, Nf-YC, CG9044, Tango10, CG7639, CROT, RpS3,
Pbp95, CR44383, CG2991, eIF3c, Sin1, mRpS18A, z, CG1785, Sgf29, CG14647, CG13001, Muted, mbt, Gabat, CG14966, lncRNA:CR44440, Fit1, Chrac-16, qm, Mapmodulin, Neos, Tsp39D, kud, pths, uzip,
CG42542, CG4101, Tao, BckdhA, mEFG1, CG10949, Pfdn6, fs(1)K10, Cht2, janB, Cisd2, Drep2, Catsup, CG16721, Myb, CG30427, CG32095, Bin1, CG6791, CG11779, Ankle2, CG14270, CG15317, Dlg5, lwr,
CG11180, Ing5, FBgn0033356, STUB1, Nasp, bcn92, Diap2, lncRNA:CR44092, CG6171, CG5214, ATPsynbeta, CG30015, UQCR-14, eIF3l, IKKepsilon, nito, Mondo, Pif1, Su(dx), CG6282, CG13630, CG12099, Cda5, Pdhb, CG10098,
CG10616, Atg18a, CG32590, ND-MLRQ, CG2519, Sym, RpL7-like, ergic53, Sik3, sbr, Snx27, c(2)M, CanB, loqs, Dhdds, Nacalpha, Mrgn1, CG11964, Spps, BigH1, btn, kibra, CG3224, bys, Ntf-2r,
U2af38, Cnb, CG6180, CG1840, Mhcl, pita, twin, CG8209, RpS16, Der-1, CG10286, Spred, CG32428, Srrm1, PPP1R15, Mppe, Larp7, del, CG33981, SdhC, CG12159, mRpL42, ave, ValRS, Taf9,
Rab35, CG10445, Eno, Taf7, SMC1, mst, lost, Ent1, CG4360, crc, CG33225, FBgn0260441, Swt1, Vps4, CG7246, lili, IFT43, CG11413, slgA, B4, CG13585, mt:tRNA:Pro-TGG, kuz, CG6761, ms(3)K81,
sel, Chi, MED7, Mocs2B, CG42360, CG1628, CG31342, CG14561, pug, CG2818, CG13148, Jwa, Cadps, hyx, RpS7, Uba1, Caf1-55, Spindly, lin, Mur2B, CG8414, Mst85C, Cap-H2, CG11263, grnd,
rumi, CG16972, Nup58, amrt, Prp6, tkv, spi, PIP4K, Dg, CG4537, CG17768, FBgn0036999, PGRP-LE, BuGZ, Ttc1, wdn, Usp7, snoRNA:Me28S-G2173, CG5500, Srp68, Tpt, Plap, ash1, muc, side-VII,
RpL32, p115, alpha-Man-IIb, Nurf-38, galla-1, Flacc, CG32625, Ctr1A, bocks, Lrrk, Ykt6, mRpL16, REG, Fdx1, CG12325, nmdyn-D6, Spt-I, dos, Liprin-alpha, CG31974, psidin, Syx16, Pde11, Cdc27, lds,
sordd1, Nprl2, barc, CG10340, CG9948, CG1662, CG7523, DCAF12, Prosalpha7, lncRNA:CR33942, qkr54B, CG14220, Phae1, Nufip, CG10347, l(1)G0289, dmpd, lncRNA:CR44814, CG14244, Moe, GalT1, Der-2, MTA1-like, pcs, Spec2,
hop, anne, CG5645, CG8461, CG31041, RnrS, CG42271, CR14117, Srg3, Xe7, Pak3, RpL28, Fem-1, ND-B14.5B, ND-42, Sbds, snoRNA:Me28S-G3081a, mthl2, Pgm2a, CG3309, Usp10, scu, lilli, Ptip, CG7483,
mrn, LSm7, Ire1, CG15743, Saysd1, Agpat1, BicD, bun, CG1231, CG10336, CtsB, CG3651, SMSr, CG33203, cue, dUTPase, UbcE2M, CG9849, DCTN1-p150, CG5292, Rtf1, Adf1, CG10803, PIG-G, asRNA:CR45479,
FBgn0266421, iPLA2-VIA, CG6325, Ptp52F, lmgB, ND-24, PAN3, Pef, CG3032, bug, CtsK1, hook, cav, hpRNA:CR32207, Rab30, klar, CG14408, CG10137, Rad51D, sip1, CG18213, Nup35, Flad1, THADA, cyr,
CG2972, Or9a, wda, Art4, Naa40, Vps24, Kul, AnxB9, HSPC300, Spg7, Tnpo, trbd, snoRNA:Me28S-A3407a, CG18749, EndoA, CG5131, CG9921, prage, Nlp, RpS25, Gapdh1, Ptp61F, FBgn0086082, Taf8, CG16952,
p, Pp2A-29B, mus101, Sbf, TM9SF2, chn, Pten, RIC-3, Ptpmeg, Rbpn-5, Asator, EloB, Bap55, Ibf1, CG2224, CG9346, m-cup, Fs(2)Ket, her, Past1, Prosalpha6, Syx5, DPCoAC, CG17364, Rrp40,
Ggt-1, or, CG15356, CG34203, Ccm3, CG12219, Cul5, CG15742, hang, CG13775, tRNA:His-GTG-1-3, DENR, snoRNA:SC35-b, FBgn0040237, CG42613, RpS30, levy, CG31249, mys, CG31523, fra, exu, CG13625, Xpc, Sap130,
Cerk, CG45099, CG9581, CG5888, step, CG14174, CG43192, CG4853, CG12728, CG1602, mt:srRNA, neur, wts, lncRNA:CR44078, Cpsf160, CG9166, Ubc7, CG14442, CG10470, mir-982, Arp53D, Ote, CG5004, CG18178, ATP7,
pre-mod(mdg4)-I, CG6204, Alg12, TfIIFalpha, snoRNA:Me28S-U2134a, SMC6, Sry-delta, Mpp6, CG9003, hebe, CG15375, Anp, mts, Cpes, Nap1, lap, Polr2D, CR33221, gammaCOP, RpS19a, E2f2, fwe, Ns2, eIF2Bbeta, lncRNA:CR44392,
SmD2, fab1, CG11586, Mtch, CG3632, rhea, CG42232, Rab18, CG17597, CG14440, Vps36, CycE, Paip1, CG12698, ND-ASHI, PIG-N, Lhr, PIG-Wb, nxf2, Oda, CG12929, Cbp20, Adk2, AlaRS, Atf6,
asRNA:CR45009, tRNA:Trp-CCA-2-4, CG11030, l(3)05822, Pitslre, omd, tRNA:Trp-CCA-2-2, pasi1, mir-318, CG1317, FBgn0261014, CG4707, Vlet, CG14411, lncRNA:CR44463, CG13005, CG32313, SH3PX1, sloth2, CG5098, Ncoa6, CG13384, Flo2, CG14314, ssx,
flfl, Prosbeta4, mRpL34, CG31495, Hat1, DCP2, CG31917, tst, ana2, CG1671, CG14130, Hsf, PpD3, Deaf1, CG11694, sip3, pre-mod(mdg4)-G, sau, CysRS, CG11980, Unc50, snoRNA:Me28S-A774b, CG5174, Scm, asRNA:CR45397,
Rnp4F, Pp4-19C, AGO2, spas, sina, PCNA, Trax, CG5721, blp, CG11200, Gbeta13F, CG12877, Nle, Slip1, RpS2, mip130, CG1265, CG42336, norpA, Cyp6u1, CG9967, lncRNA:CR44103, Spn, CG8814, ssp,
Phb2, lncRNA:CR43995, Coq7, RabX1, FBgn0001974, Ir60e, DCTN6-p27, l(2)k09848, SdhBL, Caper, Papss, Sms, Nmd3, brun, bif, CG6923, CG8289, Vps51, snoRNA:gcl-a, CG8617, ssp3, mib1, CG11279, Kap3, ZnT35C,
vari, MED26, Polr2J, eIF4H1, CG4553, Chd3, Atxn7, PolZ1, chif, COX4, tin, Cmtr1, Atg7, hpRNA:CR33940, Zip102B, eIF3j, Mob4, Ak2, Gpat4, RpS6, Sirt2, HDAC3, CG13806, FBgn0265434, Polr3I,
CG12935, Miro, CG34140, nanos, BtbVII, MME1, nsl1, CG10914, Tdrd3, PIG-C, CG11839, dsh, CCT1, Remo, CG13949, ago, CG11474, asRNA:CR46104, CG30338, CG42324, CG6654, Prosalpha5, Rme-8, CG2909, snoRNA:Or-CD11b,
mld, sno, Clc, mRpS29, MagR, CG45100, fal, CG34250, CalpC, Taf4, lncRNA:CR32582, Rubicon, Roe1, eIF6, p24-1, RpS5a, CG3308, Kat60, MED28, Sgt, ATbp, Idgf2, RpS18, snama, comt,
lncRNA:CR45463, CG12118, CG7044, Usp39, Cfp1, ninaG, CG10467, pim, Hip1, Hsepi, eEF1gamma, Dph4, RpS24, CG42516, sac, HDAC4, robl, Dpit47, shi, CG13784, Prx3, Kpc1, Rpn11, pre-mod(mdg4)-L, Uba3,
mt:ND6, CG17625, CG30105, CG42588, CG1910, Roc1a, GLaz, CG5989, Graf, Nmnat, Hacl, asRNA:CR46107, mTerf5, Crag, rpk, heph, Tsp97E, bdg, Aos1, CG9609, Urod, vir, LPCAT, spn-F, pcx,
CG6428, wfs1, CG5800, SMC3, loj, Mettl14, Afti, CG5757, RN-tre, CG16812, eRF3, CG6650, CG12783, Ns3, CycG, Hers, Naa30A, CG30383, Atg1, pAbp, CG3430, CG42245, CG1750, CG7386, lncRNA:CR45939,
CG31122, PIG-L, mir-9380, fs(2)ltoPP43, Fibp, Mettl4, pit, Spt5, CG12316, Cdk2, Taf6, snoRNA:Or-CD11c, mt:Cyt-b, robls54B, snf, TTLL4B, CG15629, CG15362, Tmf, Sec13, mod, RtGEF, CR43361, Socs16D, gzl,
CG8745, Lam, CG5885, CG10513, ncm, AspRS-m, FRG1, CG2247, CG10681, mew, Vamp7, mir-303, Usp16-45, Ggamma1, Mfap1, ERR, Brd8, CG15118, tRNA:His-GTG-1-2, RpL27, CG31106, eIF4A, Rai1, TTLL5, pad,
CG10907, 14-3-3zeta, unc-13, Atg8a, Drep4, Aef1, spoon, CG8490, CG31957, CG3744, pps, CG11811, Smyd4-1, Dpy-30L1, Syb, Ugalt, Pc, Sec3, Abp1, hrg, Atg13, rump, asRNA:CR44381, Actbeta, Sirt4,
Usp2, CG10916, wake, PolE4, Snapin, CG3634, nan, CkIIbeta, mRpL53, Aptx, Chchd2, Snrk, Reph, Gk2, Arpc3B, eIF4E6, CG8319, Tim9a, lncRNA:CR44759, CG31251, stwl, CG32756, CG9427, CG5793, CkIIalpha-i1,
Prosbeta6, AP-1sigma, Gp210, Wnk, trus, CG9662, rad50, CG10077, CG17508, CG3792, CG4404, Ypel, grp, CG16986, Trp1, Rtc1, CG6664, FBgn0263755, lncRNA:CR44712, HP1b, eIF5, FBgn0029899, RpL12, endos, CG3732,
CG9213, CG32554, TrpRS, Rpt6, Cul3, tud, Sac1, Pif1A, CG1416, ND-SGDH, Not1, Scgbeta, CG6983, CG13623, asRNA:CR44989, Usp14, boi, CG10435, Ube4B, bsk, CG3436, CG2217, RpL7, FAM21, mute,
chk, CG10543, MESK2, Glg1, Ubr3, Ntf-2, tum, Rbm13, CG14903, Trm1, Nup133, CG12016, SamDC, Hsc70-5, ewg, ric8a, CG12702, CG4615, Hel25E, NSD, CG5033, Uck, PGAP3, PrBP, mRpS25,
Alg9, CG30122, CG4554, solo, Nf-YA, Mocs2A, CG4502, lncRNA:CR46257, hd, CG2076, sut1, snoRNA:Psi18S-920, Daxx, CG6015, CG31195, CheA56a, Ostgamma, Spx, CG9917, CG12895, BTBD9, tw, mRpL3, Elp4, Pfdn5,
CG11927, Ack, emb, Grip, MICAL-like, fax, CG1943, Syx8, mir-994, mei-217, Brca2, CG7133, c(3)G, snoRNA:Me18S-A1576, SdhD, CG7029, Drat, mt:tRNA:Thr-TGT, CG32579, CG8300, CG5674, GatC, slv, vis, CG9636,
RpL31, Ythdc1, CG34174, Cen, Cox17, tko, Sf3b6, snRNP-U1-C, CG11857, geminin, Rcc1, CG8578, CG34133, Dbp45A, CG11267, PolD2, fs(1)h, rdgBbeta, sra, garz, CG7881, CR12842, wkd, PolG2, CG13151,
Tsen54, Vps52, vas, vers, ctrip, mir-3643, Mekk1, Srlp, lic, lncRNA:CR45660, CG10904, KdelR, CTCF, CG9150, Utx, Rad17, su(sable), Dim1, drn, Vps33B, CG17776, CG4972, Polr2F, Nbr, Trs23,
CG5902, Mrtf, cid, Got2, tank, Galphao, Phf7, CG42554, lt, CG1824, Lpt, Dgat2, CG15525, CG15387, Cdk7, VhaM9.7-b, CG4239, Dgp-1, mri, CSN1b, SP1029, Nemp, par-6, row, CG9853,
D19A, Nup98-96, CG9135, CG3008, Bre1, CG9467, Reck, Atg14, CG3760, Nf1, scrib, snoRNA:U14:30Ea, MRG15, CG7218, bves, Pgi, CCT6, CG9328, Vha16-1, lncRNA:CR45297, RpL6, mRpL17, Mef2, Incenp, Sry-alpha,
Vps39, CtsF, Myo10A, CG8833, CG8993, CG2003, Cf2, FBgn0014002, CG7544, Mrm2, Prtl99C, Spase22-23, CG32221, baz, Rbcn-3B, CG8043, Rbf, CG4281, gw, Aladin, 140up, FBgn0027885, CG8475, mRpL20, Gmppb,
cert, Ppat-Dpck, mod(mdg4), CHOp24, CG8079, eEF2, CG6961, CG31510, Mitf, Ddx56, CG46281, bonsai, Cdk9, Ras85D, mRF1, Mgat1, Rabex-5, FIG4, Hydr1, Wdr33, oys, EMC5, e(r), Rab7, PyK,
Cul1, mbm, cactin, CG34183, spin, pds5, ssp2, nmo, CG43736, RpL34a, aurA, Cap-G, CG9205, CG34015, lncRNA:CR45473, Tsp42Ej, Naa60, CG1902, CG12321, COX7B, FBgn0267727, CG4294, sfl, Tmem63, Hil,
CG42488, Cand1, GlcT, CG31100, janA, SmD1, CG11555, Tip60, Ufsp1, Aduk, TORIP, COX7A, homer, Pfdn1, Prosbeta5, Prestin, Rb97D, CG32243, EMC3, Lint-O, l(3)72Dp, Shc, eIF3b, Nin, CG5664,
BubR1, Kyat, sba, GstO1, tyn, CG3448, Ripalpha, ND-B14.5A, FBgn0265189, CG10395, CG13326, Rpn10, CG3652, CG30108, Rap1, mu2, Srp19, Yip1d1, cpb, MED8, fus, CG15653, crp, CG34213, mr,
CG5510, sd, fbl, Prim2, Dek, CCT3, l(1)G0020, CG17385, Cep97, CG3702, bc10, Patronin, CG2906, pho, dbo, LSm1, mt:ND4L, SelG, CG14803, mam, mask, CSN4, CG1663, CG33722, CG6443,
GCC185, CG7943, wmd, Sec24AB, ND-MNLL, RhoGAPp190, IscU, Epp, CG17002, CG8032, mRpL41, SmE, Rip11, Mkp, CG30094, Patr-1, crol, aux, RhoGAP93B, hdm, Vps53, CG15814, CG10307, Rab2, PIG-V,
CR43727, CG14767, ArgRS, CG15019, gammaTub23C, Tmem214, PGAP5, CG11409, CG2924, Sec23, Wdr59, CG7789, YME1L, nod, raptor, CG7457, Rpt1, mRpL47, CG7739, MESR4, CG34231, dgo, Aatf, Topors, CG3253,
Asciz, CG12213, CG7600, CG42748, SCCRO4, Rab39, pyd, wge, mRpL10, CG15099, CG45089, CG4042, CG5815, Mcm6, CG14834, Sema2a, RfC38, Orc5, FBgn0263740, Ilk, CG17219, CG42854, CG11367, CG4627, Pdss2,
Nup358, pix, CG3776, HERC2, l(2)k05819, Ccdc85, polo, Pect, pch2, cbc, CG32576, Psn, Prosalpha4, CG42724, CG1812, Herp, cv, Ski6, MnM, CG14435, RhoGAP68F, Clbn, CG14795, CG5003, AsnRS,
Bet3, CG13751, nej, Atac3, faf, CG13319, ifc, mRpL37, CG7646, prod, tweek, hep, CG17019, Tes, Pka-R2, Rcd4, Ttc19, jagn, Smurf, Irbp, swm, MED27, CG11975, Atu, CG3548,
snoRNA:Me28S-U2134b, RYBP, Sec61beta, CG32856, mle, yki, Apc, CG33062, CG2926, Dad1, Cyt-c1, asRNA:CR45131, P5CDh1, betaGlu, Noc2, asRNA:CR44019, dikar, Hinfp, CG4313, lectin-22C, CG33298, mdy, CG8188, Tom7, CG43066,
IntS8, Iswi, unc-119, RpL18A, CG42553, CG12343, CG8726, FBgn0259705, Rnb, Pep, tyf, Kua, CG1105, mRpS22, ATPsynE, EMC1, Ephrin, trsn, FBgn0052226, aft, Rpn6, CG8950, lolal, CG4455, wap,
Atg17, Gmd, Sry-beta, ref(2)P, su(w[a]), CG7728, CG11178, Rpn12, Fadd, Krn, Kpc2, Jon65Ai, asRNA:CR44982, spg, mRpL32, CG8441, CG31922, Hsc70-3, Zip99C, snoRNA:Or-aca2, CG1703, SF2, CG3038, CG17574, slim,
DIP2, CG42258, CG8613, PolA1, Glos, CG17260, Adar, FBgn0265193, asRNA:CR42871, pum, CG3149, gukh, ZnT49B, udd, CG7772, RNaseZ, FBgn0259704, CG30349, sug, pic, CycK, lncRNA:CR46119, CG4617, Alg-2, Ndfip,
mir-4942, Leash, Cubn2, GlcAT-I, eIF1A, Agps, Sec16, sloth1, RpL35, MED25, CG7849, Arl2, Swip-1, BRWD3, mei-38, S6kII, E(var)3-9, CrebB, nonA-l, CG7099, mRpS17, trr, mgr, mtSSB, ytr,
CG5861, Hsc20, asRNA:CR43786, CG7322, dmt, CG6928, Bap60, kat80, pre-mod(mdg4)-T, qkr58E-3, Tgs1, trio, CG5180, I-2, ana3, Dok, Bicra, CG13364, Ssb-c31a, CG5446, CG31229, CG8841, Pbp49, asRNA:CR45481, Cbp80,
CG11454, CycY, ND-23, CG4049, nesd, CG31743, l(3)87Df, CG8405, asf1, pen-2, Grx5, CG17129, CG44774, kto, Fkbp12, PolD3, Diap1, CG7878, AQP, CG31493, Polr2B, MED17, Non2, CG7744, FASN1,
wrm1, vap, Rab19, CG7156, FBgn0265190, CG10600, Mob3, RhoGAP19D, upSET, Trap1, Dus4, Efa6, CG7484, CG10324, Rheb, CG42740, Ublcp1, CG12301, CG11414, asRNA:CR44653, myo, GAPcenA, CR33222, Elba2, CG5196,
Nup50, caz, CG8001, plum, Ttd14, Vap33, Ptp69D, CG17636, CG2200

Factor: dac (Q9VJK6)
